MAP2K5 (mitogen-activated protein kinase kinase 5)
Homo sapiens, KEA3, Cheng.PPI library

Content: binding partners compiled by Cheng and colleagues

Interacting proteins (17):
- ASRGL1 (asparaginase and isoaspartyl peptidase 1)
- BAD (BCL2 associated agonist of cell death)
- CDC42BPB (CDC42 binding protein kinase beta)
- ESRRA (estrogen related receptor alpha)
- GRB2 (growth factor receptor bound protein 2)
- GSK3B (glycogen synthase kinase 3 beta)
- MAP3K2 (mitogen-activated protein kinase kinase kinase 2)
- MAP3K3 (mitogen-activated protein kinase kinase kinase 3)
- MAPK7 (mitogen-activated protein kinase 7)
- PARD6A (par-6 family cell polarity regulator alpha)
- PRKCI (protein kinase C iota)
- PRKCZ (protein kinase C zeta)
- RPL28 (ribosomal protein L28)
- SQSTM1 (sequestosome 1)
- STAMBP (STAM binding protein)
- XRCC6 (X-ray repair cross complementing 6)
- YWHAZ (tyrosine 3-monooxygenase/tryptophan 5-monooxygenase activation protein zeta)
